# coarse facial features

Organism: Homo sapiens
Source: Harmonizome dataset HPO Gene-Disease Associations
Set type: phenotype
Association: gene-phenotype associations by mapping disease genes to disease phenotypes
Measurement: association by data aggregation

Absence of fine and sharp appearance of brows, nose, lips, mouth, and chin, usually because of rounded and heavy features or thickened skin with or without thickening of subcutaneous and bony tissues. (Human Phenotype Ontology, HP_0000280)

Genes (129):
- ABCA5 (ATP binding cassette subfamily A member 5)
- ABCC9 (ATP binding cassette subfamily C member 9)
- ACTB (actin beta)
- ACTG1 (actin gamma 1)
- AGA (aspartylglucosaminidase)
- AIMP1 (aminoacyl tRNA synthetase complex interacting multifunctional protein 1)
- AIP (AHR interacting HSP90 co-chaperone)
- ANTXR2 (ANTXR cell adhesion molecule 2)
- AP1S2 (adaptor related protein complex 1 subunit sigma 2)
- AP3B1 (adaptor related protein complex 3 subunit beta 1)
- AP4E1 (adaptor related protein complex 4 subunit epsilon 1)
- AP4S1 (adaptor related protein complex 4 subunit sigma 1)
- ARID1A (AT-rich interaction domain 1A)
- ARID1B (AT-rich interaction domain 1B)
- ARSB (arylsulfatase B)
- ARX (aristaless related homeobox)
- ATRX (ATRX chromatin remodeler)
- BAZ1B (bromodomain adjacent to zinc finger domain 1B)
- BRAF (B-Raf proto-oncogene, serine/threonine kinase)
- C12orf57 (chromosome 12 open reading frame 57)
- CDKN1C (cyclin dependent kinase inhibitor 1C)
- CLIP2 (CAP-Gly domain containing linker protein 2)
- COL2A1 (collagen type II alpha 1 chain)
- CTSA (cathepsin A)
- DUOX2 (dual oxidase 2)
- DUOXA2 (dual oxidase maturation factor 2)
- DYM (dymeclin)
- EHMT1 (euchromatic histone lysine methyltransferase 1)
- ELN (elastin)
- FBXO31 (F-box protein 31)
- FLNA (filamin A)
- FMR1 (fragile X messenger ribonucleoprotein 1)
- FOXE1 (forkhead box E1)
- FTO (FTO alpha-ketoglutarate dependent dioxygenase)
- FUCA1 (alpha-L-fucosidase 1)
- GALNS (galactosamine (N-acetyl)-6-sulfatase)
- GJA1 (gap junction protein alpha 1)
- GLA (galactosidase alpha)
- GLB1 (galactosidase beta 1)
- GNAS (GNAS complex locus)
- GNE (glucosamine (UDP-N-acetyl)-2-epimerase/N-acetylmannosamine kinase)
- GNPTAB (N-acetylglucosamine-1-phosphate transferase subunits alpha and beta)
- GNPTG (N-acetylglucosamine-1-phosphate transferase subunit gamma)
- GNS (glucosamine (N-acetyl)-6-sulfatase)
- GPC3 (glypican 3)
- GPC4 (glypican 4)
- GTF2I (general transcription factor IIi)
- GTF2IRD1 (GTF2I repeat domain containing 1)
- GUSB (glucuronidase beta)
- H19 (H19 imprinted maternally expressed transcript)
- HDAC8 (histone deacetylase 8)
- HESX1 (HESX homeobox 1)
- HEXB (hexosaminidase subunit beta)
- HGSNAT (heparan-alpha-glucosaminide N-acetyltransferase)
- HPGD (15-hydroxyprostaglandin dehydrogenase)
- HRAS (HRas proto-oncogene, GTPase)
- IDS (iduronate 2-sulfatase)
- IDUA (alpha-L-iduronidase)
- INSR (insulin receptor)
- IYD (iodotyrosine deiodinase)
- KAT6B (lysine acetyltransferase 6B)
- KCNJ8 (potassium inwardly rectifying channel subfamily J member 8)
- KCNQ1OT1 (KCNQ1 opposite strand/antisense transcript 1)
- KRAS (KRas proto-oncogene, GTPase)
- L1CAM (L1 cell adhesion molecule)
- LAMTOR2 (late endosomal/lysosomal adaptor, MAPK and MTOR activator 2)
- LHX3 (LIM homeobox 3)
- LHX4 (LIM homeobox 4)
- LIMK1 (LIM domain kinase 1)
- MAGEL2 (MAGE family member L2)
- MAN2B1 (mannosidase alpha class 2B member 1)
- MAP2K1 (mitogen-activated protein kinase kinase 1)
- MAP2K2 (mitogen-activated protein kinase kinase 2)
- MBD5 (methyl-CpG binding domain protein 5)
- MCOLN1 (mucolipin TRP cation channel 1)
- MED12 (mediator complex subunit 12)
- MMP14 (matrix metallopeptidase 14)
- MMP2 (matrix metallopeptidase 2)
- MPL (MPL proto-oncogene, thrombopoietin receptor)
- NAGA (alpha-N-acetylgalactosaminidase)
- NAGLU (N-acetyl-alpha-glucosaminidase)
- NEU1 (neuraminidase 1)
- NFIX (nuclear factor I X)
- NKX2-1 (NK2 homeobox 1)
- NKX2-5 (NK2 homeobox 5)
- NOTCH2 (notch receptor 2)
- NSD1 (nuclear receptor binding SET domain protein 1)
- OFD1 (OFD1 centriole and centriolar satellite protein)
- PAX8 (paired box 8)
- PHF6 (PHD finger protein 6)
- PIGA (phosphatidylinositol glycan anchor biosynthesis class A)
- PIGN (phosphatidylinositol glycan anchor biosynthesis class N)
- POU1F1 (POU class 1 homeobox 1)
- PRKAR1A (protein kinase cAMP-dependent type I regulatory subunit alpha)
- PROP1 (PROP paired-like homeobox 1)
- PTCH1 (patched 1)
- PTCH2 (patched 2)
- RFC2 (replication factor C subunit 2)
- RIN2 (Ras and Rab interactor 2)
- RPS6KA3 (ribosomal protein S6 kinase A3)
- SETBP1 (SET binding protein 1)
- SGSH (N-sulfoglucosamine sulfohydrolase)
- SH3PXD2B (SH3 and PX domains 2B)
- SLC17A5 (solute carrier family 17 member 5)
- SLC26A4 (solute carrier family 26 member 4)
- SLC35A2 (solute carrier family 35 member A2)
- SLC5A5 (solute carrier family 5 member 5)
- SLCO2A1 (solute carrier organic anion transporter family member 2A1)
- SMARCA4 (SWI/SNF related BAF chromatin remodeling complex subunit ATPase 4)
- SMARCB1 (SWI/SNF related BAF chromatin remodeling complex subunit B1)
- SMARCE1 (SWI/SNF related BAF chromatin remodeling complex subunit E1)
- SOST (sclerostin)
- SOX11 (SRY-box transcription factor 11)
- SSTR5 (somatostatin receptor 5)
- STAT3 (signal transducer and activator of transcription 3)
- SUFU (SUFU negative regulator of hedgehog signaling)
- SUMF1 (sulfatase modifying factor 1)
- TBC1D24 (TBC1 domain family member 24)
- TBC1D7 (TBC1 domain family member 7)
- TBL2 (transducin beta like 2)
- TCF4 (transcription factor 4)
- TG (thyroglobulin)
- THRA (thyroid hormone receptor alpha)
- THRB (thyroid hormone receptor beta)
- TPO (thyroid peroxidase)
- TRHR (thyrotropin releasing hormone receptor)
- TSHB (thyroid stimulating hormone subunit beta)
- TSHR (thyroid stimulating hormone receptor)
- WDR81 (WD repeat domain 81)

Link: http://compbio.charite.de/hpoweb/showterm?id=HP:0000280
